# negative regulation of T cell cytokine production

Organism: Macaca mulatta
Source: Gene Ontology annotations
Aspect: biological process
Evidence codes: IEA electronic annotation

Any process that stops, prevents, or reduces the frequency, rate, or extent of T cell cytokine production.

Genes annotated directly: involved in, IEA (4):
FOXP3, HFE, MAMU-F, SMAD7

Further genes annotated to more specific terms (3):
- ARG1 (arginase 1)
- IFNB1 (interferon beta 1)
- TBX21 (T-box transcription factor 21)

Identifier: GO:0002725
Synonyms: down regulation of T cell cytokine production; down-regulation of T cell cytokine production; downregulation of T cell cytokine production; negative regulation of T lymphocyte cytokine production; negative regulation of T-cell cytokine production; negative regulation of T-lymphocyte cytokine production
Parent terms: is a negative regulation of T cell mediated immunity; is a negative regulation of cytokine production involved in immune response; is a regulation of T cell cytokine production
Regulates: negatively regulates T cell cytokine production
Child terms with annotated genes: negative regulation of T-helper 2 cell cytokine production (3)
